Organism: Mus musculus
Source: Mouse Genome Informatics, Mammalian Phenotype annotations of single-gene genotypes

Genes whose perturbation gives this phenotype (1):
- Tspo2 (translocator protein 2): Tspo2<em1Muti>/Tspo2<em1Muti> PMID:32358067

Phenotype: increased erythrocyte sodium:potassium-exchanging ATPase activity
increased catalysis in red blood cells of the transfer of a solute or solutes from one side of a membrane to the other according to the reaction: ATP + H2O + Na+(in) + K+(out) = ADP + phosphate + Na+(out) + K+(in)
Identifier: MP:0012393
Parent terms: is a abnormal erythrocyte sodium:potassium-exchanging ATPase activity
